Disease: AIDS Dementia Complex
Species: Rattus norvegicus
Database: Rat Genome Database disease ontology annotations
Description: A neurologic condition associated with the ACQUIRED IMMUNODEFICIENCY SYNDROME and characterized by impaired concentration and memory, slowness of hand movements, ATAXIA, incontinence, apathy, and gait difficulties associated with HIV-1 viral infection of the central nervous system. Pathologic examination of the brain reveals white matter rarefaction, perivascular infiltrates of lymphocytes, foamy macrophages, and multinucleated giant cells. (From Adams et al., Principles of Neurology, 6th ed, pp760-1; N Engl J Med, 1995 Apr 6;332(14):934-40)
Identifier: DOID:9004086
Synonyms: Acquired-Immune Deficiency Syndrome Dementia Complex; AIDS dementia; AIDS Encephalopathies; AIDS Encephalopathy; AIDS Related Dementia Complex; HAND
Parent terms: is a dementia; is a acquired immunodeficiency syndrome
Evidence codes: IEP expression pattern; ISO sequence orthology

Genes annotated directly (11):
- Epo (erythropoietin): treatment, ISO PMID:20818790
- Nefl (neurofilament light chain): ISO PMID:27400930; ISO PMID:30105502
- Gc (vitamin D binding protein): ISO PMID:17929958
- Slc6a4 (solute carrier family 6 member 4): ISO PMID:25404050
- Insr (insulin receptor): severity, ISO PMID:22629383
- Pdgfb (platelet derived growth factor subunit B): ISO PMID:21368226
- Irs1 (insulin receptor substrate 1): severity, ISO PMID:22629383
- Il1b (interleukin 1 beta): IEP PMID:17678975
- Oprm1 (opioid receptor, mu 1): ISO from CTD PMID:27400929
- Npy (neuropeptide Y): severity, ISO PMID:8815163
- Adrb2 (adrenoceptor beta 2): ISO from CTD PMID:27400929
